Medullary thyroid carcinoma
Homo sapiens, Human Phenotype Ontology gene annotations

The presence of a medullary carcinoma of the thyroid gland.

Identifier: HP:0002865
Parent terms: is a Thyroid carcinoma

Genes with this phenotype in their diseases (5):
- FLCN (folliculin): Birt-Hogg-Dubé syndrome (ORPHA:122, occasional)
- NF1 (neurofibromin 1): neurofibromatosis type 1 (OMIM:162200, 1/148)
- NTRK1 (neurotrophic receptor tyrosine kinase 1): familial medullary thyroid carcinoma (OMIM:155240)
- PRDM10 (PR/SET domain 10): Birt-Hogg-Dubé syndrome (ORPHA:122, occasional)
- RET (ret proto-oncogene): multiple endocrine neoplasia type 2B (OMIM:162300); familial medullary thyroid carcinoma (OMIM:155240); multiple endocrine neoplasia type 2A (OMIM:171400, 17/30)
